Structure: neuroblast
Species: Drosophila melanogaster
Database: Alliance of Genome Resources curated wild-type expression
Description: Precursor of the central nervous system that derives from the neurogenic region of the ectoderm or the mesectoderm (Doe, 1992; Schmid et al., 1999; Crews, 2019). It produces neurons and/or glia (Doe, 1992; Beckervordersandforth et al., 2008). Neuroblasts may also divide during adult life to regenerate the adult brain (Fernandez-Hernandez et al., 2013).
Identifier: FBbt:00005146
Synonyms: NB; neural stem cell
Parent terms: is a somatic stem cell
Child terms with annotated genes: embryonic neuroblast (81); procephalic neuroblast (183); stage 1 neuroblast (69); stage 2 neuroblast (30); stage 3 neuroblast (27); stage 4 neuroblast (39); stage 5 neuroblast (21); glioblast (10); neuroglioblast (41); larval neuroblast (57); segmentally-repeated neuroblast (129); type I neuroblast (11)

Genes expressed here (116):
- grh (grainy head): (embryonic stage, in situ reporter) PMID:9343437; (larval stage, RNA in situ) PMID:9343437; 3 more
- pros (prospero): (embryonic stage 17, in situ reporter) PMID:28392108; (embryonic stage 17(iv), in situ reporter) PMID:28392108; 20 more
- cas (castor): (embryonic stage, RNA in situ) PMID:1418995; (embryonic stage, RNA in situ) PMID:1339340; 4 more
- pins (partner of inscuteable): (embryonic stage, immunohistochemistry) PMID:10693757
- ac (achaete): (embryonic stage, RNA in situ) PMID:8458326; (embryonic stage, RNA in situ) PMID:3607875; 1 more
- nub (nubbin): (embryonic stage 12, in situ reporter) PMID:9436984; (embryonic stage, in situ reporter) PMID:11455416; 3 more
- fkh (fork head): (embryonic stage 12, immunohistochemistry) PMID:21698206
- neur (neuralized): (embryonic stage 12, RNA in situ) PMID:1717258; (embryonic stage 10, RNA in situ) PMID:1717258; 7 more
- l(2)gl (lethal (2) giant larvae): (embryonic stage, protein expression) PMID:12222562
- unpg (unplugged): (embryonic stage 8, immunohistochemistry) PMID:8582298; (embryonic stage 8, RNA in situ) PMID:8582298; 1 more
- ind (intermediate neuroblasts defective): (embryonic stage 10, immunohistochemistry) PMID:9832510; (embryonic stage 12, immunohistochemistry) PMID:9832510; 10 more
- numb (numb): (embryonic stage, immunohistochemistry) PMID:8313469
- par-6 (par-6): (embryonic stage 10, immunohistochemistry) PMID:11146625
- sna (snail): (embryonic stage 10, RNA in situ) PMID:1879366; (embryonic stage 9, RNA in situ) PMID:1879366; 1 more
- mbt (mushroom bodies tiny): (embryonic stage, immunohistochemistry) PMID:23571212; (third instar larval stage, immunohistochemistry) PMID:23571212
- ftz (fushi tarazu): (embryonic stage 17, in situ reporter) PMID:3935327; (embryonic stage 15, in situ reporter) PMID:3935327; 6 more
- CycB3 (Cyclin B3): (embryonic stage, northern) PMID:9851980
- wor (worniu): (embryonic stage 16, RNA in situ) PMID:10562554; (embryonic stage 14, RNA in situ) PMID:10562554; 9 more
- Ret (Ret oncogene): (embryonic stage 11, RNA in situ) PMID:8199050; (embryonic stage 12, RNA in situ) PMID:8199050
- aPKC (atypical protein kinase C): (embryonic stage 11, RNA in situ) PMID:10995441; (embryonic stage 10, immunohistochemistry) PMID:10995441
- CASK (CASK): (embryonic stage 11, northern) PMID:8617233
- Fkbp12 (FK506-binding protein 12kD): (embryonic stage 9, immunohistochemistry) PMID:30637096
- mirr (mirror): (embryonic stage 10, RNA in situ) PMID:9136934
- Apc2 (Adenomatous polyposis coli 2): (third instar larval stage, immunohistochemistry) PMID:10491393
- hts (hu li tai shao): (embryonic stage 9, RNA in situ) PMID:7681599
- asp (abnormal spindle): (embryonic stage, RNA in situ) PMID:17923096
- foxo (forkhead box, sub-group O): (late third instar larval stage, immunohistochemistry) PMID:20346676
- RNaseZ (Ribonuclease Z): (embryonic stage 13, in situ reporter) PMID:23867108
- wun2 (wunen-2): (embryonic stage 11, RNA in situ) PMID:11222152; (embryonic stage 12, RNA in situ) PMID:11222152; 1 more
- InR (Insulin-like receptor): (embryonic stage, immunohistochemistry) PMID:7628438
- otk (off-track): (embryonic stage 11, immunohistochemistry) PMID:1371458
- fzy (fizzy): (embryonic stage 14, immunohistochemistry) PMID:7730407
- l(1)sc (lethal of scute): (embryonic stage, RNA in situ) PMID:1709404; (embryonic stage, RNA in situ) PMID:3607875
- gsb (gooseberry): (embryonic stage 11, immunohistochemistry) PMID:8375335; (embryonic stage, protein expression) PMID:8372355; 2 more
- RtGEF (Rho-type guanine nucleotide exchange factor): (embryonic stage 11, RNA in situ) PMID:9073073
- fd96Ca (forkhead domain 96Ca): (embryonic stage, RNA in situ) PMID:1356269
- klu (klumpfuss): (late extended germ band stage, immunohistochemistry) PMID:9192868; (third instar larval stage, in situ reporter) PMID:9272953; 21 more
- Elba3 (Early boundary activity 3): (embryonic stage 9, RNA in situ) PMID:17923096
- tws (twins): (embryonic stage 10, RNA in situ) PMID:8382567; (embryonic stage 16, RNA in situ) PMID:8382567; 8 more
- Fas1 (Fasciclin 1): (embryonic stage 10, RNA in situ) PMID:1638985; (embryonic stage 9, immunohistochemistry) PMID:1638985; 2 more
- Rpt2 (Regulatory particle triple-A ATPase 2): (embryonic stage 13, RNA in situ) PMID:16410550; (embryonic stage 12, RNA in situ) PMID:16410550; 3 more
- odd (odd skipped): (embryonic stage, RNA in situ) PMID:17923096
- crb (crumbs): (embryonic stage 10, protein expression) PMID:2344615; (embryonic stage 11, protein expression) PMID:2344615; 3 more
- corn (cornetto): (embryonic stage 9, immunohistochemistry) PMID:11707517; (embryonic stage 13, immunohistochemistry) PMID:11707517; 4 more
- btd (buttonhead): (embryonic stage 11, RNA in situ) PMID:8892232
- eg (eagle): (embryonic stage 11, in situ reporter) PMID:11641231; (third instar larval stage, in situ reporter) PMID:18948419; 1 more
- ase (asense): (embryonic stage 15, in situ reporter) PMID:8565819; (embryonic stage 16, in situ reporter) PMID:8565819; 17 more
- fd59A (forkhead domain 59A): (embryonic stage, RNA in situ) PMID:1356269
- cnn (centrosomin): (embryonic stage 10, RNA in situ) PMID:8582295; (embryonic stage 10, immunohistochemistry) PMID:8582295
- mam (mastermind): (embryonic stage 15, immunohistochemistry) PMID:8725234; (embryonic stage 14, immunohistochemistry) PMID:8725234; 1 more
- Amph (Amphiphysin): (embryonic stage 9, immunohistochemistry) PMID:11748137
- mir-124 (mir-124 stem loop): (embryonic stage 9, in situ reporter) PMID:22347817; (embryonic stage 11, in situ reporter) PMID:22347817; 2 more
- uzip (unzipped): (embryonic stage 11, RNA in situ) PMID:19863267
- vvl (ventral veins lacking): (embryonic stage 11, immunohistochemistry) PMID:16326080; (embryonic stage 12, immunohistochemistry) PMID:16326080; 1 more
- fd96Cb (forkhead domain 96Cb): (embryonic stage, RNA in situ) PMID:1356269
- CG42232 (uncharacterized protein): (embryonic stage, RNA in situ) PMID:17923096
- Actbeta (Activin-beta): (embryonic stage, RNA in situ) PMID:10446278
- B4 (B4): (embryonic stage, RNA in situ) PMID:9428413
- pdm2 (POU domain protein 2): (embryonic stage 10, RNA in situ) PMID:1680380
- insc (inscuteable): (embryonic stage 12, in situ reporter) PMID:7958857; (embryonic stage 9, immunohistochemistry) PMID:8626022; 14 more
- CG6712 (uncharacterized protein): (embryonic stage, northern) PMID:10906465
- Pen (Pendulin): (extended germ band stage, RNA in situ) PMID:7790349
- Egfr (Epidermal growth factor receptor): (embryonic stage, immunohistochemistry) PMID:12163402
- ems (empty spiracles): (embryonic stage, protein expression) PMID:2576012
- vnd (ventral nervous system defective): (embryonic stage 9, immunohistochemistry) PMID:9832511; (embryonic stage 9, RNA in situ) PMID:9832512; 6 more
- Ddc (Dopa decarboxylase): (larval stage, in situ reporter) PMID:9343437
- ptc (patched): (embryonic stage, RNA in situ) PMID:2582494
- dpn (deadpan): (embryonic stage, in situ reporter) PMID:1427077; (larval stage, transcript expression) PMID:1427077; 10 more
- run (runt): (embryonic stage 11, immunohistochemistry) PMID:2249771; (embryonic stage, immunohistochemistry) PMID:1811938
- Hn (Henna): (embryonic stage 17, immunohistochemistry) PMID:17376153; (embryonic stage 16, immunohistochemistry) PMID:17376153
- sc (scute): (embryonic stage, RNA in situ) PMID:8458326; (embryonic stage, RNA in situ) PMID:3607875; 1 more
- Bub3 (Bub3): (larval stage, protein expression) PMID:9914369
- en (engrailed): (embryonic stage 13, immunohistochemistry) PMID:11071757
- svp (seven up): (embryonic stage, in situ reporter) PMID:2105166
- comm (commissureless): (embryonic stage 10, immunohistochemistry) PMID:8785048; (embryonic stage 10, RNA in situ) PMID:8785048
- esc (extra sexcombs): (embryonic stage, immunohistochemistry) PMID:7556071
- wun (wunen): (embryonic stage 10, RNA in situ) PMID:11222152; (embryonic stage 11, RNA in situ) PMID:11222152; 1 more
- smid (smallminded): (larval stage, in situ reporter) PMID:9524263
- p120ctn (p120 catenin): (larval stage, immunohistochemistry) PMID:12551951
- Delta (delta): (embryonic stage 12, RNA in situ) PMID:2128477; (embryonic stage, transcript expression) PMID:16453806; 1 more
- cype (cyclope): (embryonic stage, RNA in situ) PMID:11514451; (embryonic stage 10, in situ reporter) PMID:11514451
- tap (target of Poxn): (embryonic stage 11, RNA in situ) PMID:8954743
- NetB (Netrin-B): (embryonic stage 10, RNA in situ) PMID:20223758; (embryonic stage 9, RNA in situ) PMID:20223758; 1 more
- Syx1A (Syntaxin 1A): (embryonic stage 9, RNA in situ) PMID:8978057
- vtd (verthandi): (embryonic stage 10, northern) PMID:10854781
- Nrt (Neurotactin): (third instar larval stage, immunohistochemistry) PMID:2100266
- HmgD (High mobility group protein D): (embryonic stage 11, RNA in situ) PMID:8018733; (embryonic stage 10, RNA in situ) PMID:8018733; 9 more
- nvy (nervy): (late extended germ band stage, RNA in situ) PMID:7498738; (embryonic stage 9, RNA in situ) PMID:7498738; 9 more
- E2f1 (E2F transcription factor 1): (embryonic stage 11, RNA in situ) PMID:8674433; (embryonic stage 9, RNA in situ) PMID:8674433; 2 more
- heca (headcase): (embryonic stage 16, in situ reporter) PMID:8575315; (embryonic stage 14, in situ reporter) PMID:8575315; 3 more
- E2f2 (E2F transcription factor 2): (embryonic stage 12, RNA in situ) PMID:11748144; (embryonic stage 14, RNA in situ) PMID:11748144; 1 more
- Gp150 (Gp150): (embryonic stage, RNA in situ) PMID:17923096
- scrib (scribble): (embryonic stage 13, immunohistochemistry) PMID:11578873; (embryonic stage 15, immunohistochemistry) PMID:11578873; 1 more
- baz (bazooka): (embryonic stage, immunohistochemistry) PMID:9889099; (embryonic stage, RNA in situ) PMID:9889099
- mts (microtubule star): (embryonic stage 11, RNA in situ) PMID:1320961; (embryonic stage 9, RNA in situ) PMID:1320961; 1 more
- Dr (Drop): (embryonic stage 12, northern) PMID:7556942; (embryonic stage 12, northern) PMID:8887329; 4 more
- Rcc1 (Regulator of chromosome condensation 1): (embryonic stage, RNA in situ) PMID:2022188; (embryonic stage, immunohistochemistry) PMID:2022188
- yemG9.5 (yema gene 9.5): (embryonic stage 13, RNA in situ) PMID:1699639; (embryonic stage 16, RNA in situ) PMID:1699639; 9 more
- gsb-n (gooseberry-neuro): (embryonic stage 9, RNA in situ) PMID:3123319; (embryonic stage 10, immunohistochemistry) PMID:8375335
- Pp2A-29B (Protein phosphatase 2A at 29B): (embryonic stage 9, RNA in situ) PMID:1320961; (embryonic stage 11, RNA in situ) PMID:1320961; 1 more
- AP-2alpha (Adaptor Protein complex 2, alpha subunit): (embryonic stage 8, western) PMID:9285813; (embryonic stage 9, western) PMID:9285813; 3 more
- dpa (disc proliferation abnormal): (third instar larval stage, RNA in situ) PMID:7489728
- mahe (maheshvara): (embryonic stage 11, immunohistochemistry) PMID:26400611; (embryonic stage 11, RNA in situ) PMID:26400611
- stg (string): (embryonic stage, in situ reporter); (embryonic stage 14, in situ reporter) PMID:10101114; 4 more
- Poxn (Pox neuro): (embryonic stage 11, immunohistochemistry) PMID:1348214; (embryonic stage 12, immunohistochemistry) PMID:1348214
- elav (embryonic lethal abnormal vision): (embryonic stage 11, RNA in situ) PMID:17994541; (embryonic stage 11, immunohistochemistry) PMID:17994541; 1 more
- CycA (Cyclin A): (embryonic stage 9, in situ reporter) PMID:9409832
- sca (scabrous): (embryonic stage, transcript expression) PMID:2125959; (embryonic stage, in situ reporter) PMID:8033206; 2 more
- NetA (Netrin-A): (embryonic stage 10, RNA in situ) PMID:20223758; (embryonic stage 9, RNA in situ) PMID:20223758; 1 more
- pon (partner of numb): (embryonic stage, immunohistochemistry) PMID:9790529; (embryonic stage, RNA in situ) PMID:9790529
- hb (hunchback): (embryonic stage, protein expression) PMID:1915272
- CycE (Cyclin E): (embryonic stage 17, immunohistochemistry) PMID:11784102; (early extended germ band stage, immunohistochemistry) PMID:11784102; 17 more
- wg (wingless): (embryonic stage, RNA in situ) PMID:17923096
- abd-A (abdominal A): (embryonic stage 12, immunohistochemistry) PMID:1979297
- mira (miranda): (embryonic stage 8, protein expression) PMID:9403694; (second instar larval stage, immunohistochemistry) PMID:18948419; 46 more
- scrt (scratch): (embryonic stage 9, RNA in situ) PMID:19863267

Further genes annotated to more specific terms (243):
14-3-3zeta ab Abd-B Acf acj6 Alh Ank2 Antp AP-2mu Aps apt ato B-H1 B-H2 ball Bap60 barr borr bwa Cad74A Cadps CaMKII cathD cdi Cdk2
CenB1A CenG1A CG10479 CG11164 CG12708 CG13912 CG14042 CG15141 CG15696 CG3036 CG31122 CG3184 CG3436 CG42724 CG45075 CG6693 CG6791 CG7379 CG7457 CG8036 CG8478 chk chn clu Cph
crn ct Ctr9 CycB D dac dan dbo Dbx Dgkepsilon Doc2 dsx dup E(spl)m5-HLH E(spl)m8-HLH E(spl)mbeta-HLH e(y)3 ed edl eIF3b esg Esp Etl1 eve ex
exd exex ey eya Fas2 fzr Galphao gbb gcm gcm2 Gcn5 Gcna Ge-1 geminin gkt glu grim gro gwl H15 ham hang hbn hd Hem
Hey HGTX hh hkb Hmx Hsp23 Hsp27 Hsp83 hth Imp insv Ipo9 jing jumu kek1 kn Kr Kr-h1 kuk L l(3)neo38 lab lama lbe lilli
Lim1 Lim3 lncRNA:roX1 loco lov lva MAGE mars Mcm3 Mcm5 mdlc MED17 mei-38 Meltrin Men MESR3 mid mir-ban msps Myc myo nab neb nerfin-1 NijA
Nop56 oc Oli onecut Optix Orct2 pav per Pfdn2 phtm Pif1A pita Pitslre Pka-C1 pnt Poc1 pod1 Pop2 PyK pyr RanGAP rdx RecQ4 repo RfC4
rho RhoGAP71E RhoGEF4 RPA3 RpL10Ab RpL30 rpr rst rump Rx Scgdelta scro ScsbetaA sd sea Sec10 shep sim siz skl Slbp slp1 slp2 Snr1 so
Sox21b SoxN SP555 Spc105R spdo spir sqz Stam stau sti su(Hw) Su(Tpl) Sulf1 Syp tbrd-2 Tet TfAP-2 ths timeout Tl tll Toll-6 toy Traf4 Trim9
trio trsn tup Ubc7 Ube3a Ubx Unc-115a unc-4 vari vg Vsx1 wech Wnt4 Wnt5 WRNexo zfh1 zfh2 Zif
